Organism: Homo sapiens
Source: Enrichr library DisGeNET
Set type: genes associated with a disease
Resource: https://www.disgenet.org

Genes (18):
- SNRPN (small nuclear ribonucleoprotein polypeptide N)
- SMN2 (survival of motor neuron 2, centromeric)
- PTK2B (protein tyrosine kinase 2 beta)
- GATD3 (glutamine amidotransferase class 1 domain containing 3)
- CHAT (choline O-acetyltransferase)
- RNPEP (arginyl aminopeptidase)
- SNURF (SNRPN upstream open reading frame)
- TP53 (tumor protein p53)
- SMN1 (survival of motor neuron 1, telomeric)
- CDKN3 (cyclin dependent kinase inhibitor 3)
- CDKN1A (cyclin dependent kinase inhibitor 1A)
- HES1 (hes family bHLH transcription factor 1)
- ASCL1 (achaete-scute family bHLH transcription factor 1)
- ELP1 (elongator acetyltransferase complex subunit 1)
- MYCN (MYCN proto-oncogene, bHLH transcription factor)
- POU4F2 (POU class 4 homeobox 2)
- STMN1 (stathmin 1)
- GATD3B

Gene set: Differentiating Neuroblastoma
